Organism: Mus musculus
Source: miEAA, GO Annotations indirect mature

microRNAs (2):
- mmu-miR-124-3p
- mmu-miR-365-3p

microRNA set: membrane repolarization during ventricular cardiac muscle cell action potential (GO:0098915)
